Organism: Homo sapiens
Source: DGIdb

Targets (5):
- MAPK12 (mitogen-activated protein kinase 12): TTD
- MAPK14 (mitogen-activated protein kinase 14): inhibitor; ChEMBL, DTC, GuideToPharmacology
- MAP2K6 (mitogen-activated protein kinase kinase 6): DTC
- ROS1 (ROS proto-oncogene 1, receptor tyrosine kinase): DTC
- MAPK11 (mitogen-activated protein kinase 11): inhibitor; GuideToPharmacology

Compound: NEFLAMAPIMOD
